neurotransmitter receptor transport, postsynaptic endosome to lysosome
Drosophila melanogaster, Gene Ontology annotations

The directed movement of neurotransmitter receptor from the postsynaptic endosome in tranpsort vesicles to the lysosome for degradation.

Identifier: GO:0098943
Parent terms: is a intracellular protein transport; is a endosome to lysosome transport; is a protein localization to lysosome; is a establishment of protein localization to vacuole; is a neurotransmitter receptor transport
Aspect: biological process
Evidence codes: IBA biological aspect of ancestor

Genes annotated directly (1):
- g (garnet): involved in, IBA
